# PD183429

Organism: Homo sapiens
Source: Probes & Drugs

Targets (16):
- GABRA1 (gamma-aminobutyric acid type A receptor subunit alpha1): biochemical pActivity 5.89
- GABRA2 (gamma-aminobutyric acid type A receptor subunit alpha2): biochemical pActivity 5.89
- GABRA3 (gamma-aminobutyric acid type A receptor subunit alpha3): biochemical pActivity 5.89
- GABRA4 (gamma-aminobutyric acid type A receptor subunit alpha4): biochemical pActivity 5.89
- GABRA5 (gamma-aminobutyric acid type A receptor subunit alpha5): biochemical pActivity 5.89
- GABRA6 (gamma-aminobutyric acid type A receptor subunit alpha6): biochemical pActivity 5.89
- GABRB1 (gamma-aminobutyric acid type A receptor subunit beta1): biochemical pActivity 5.89
- GABRB2 (gamma-aminobutyric acid type A receptor subunit beta2): biochemical pActivity 5.89
- GABRB3 (gamma-aminobutyric acid type A receptor subunit beta3): biochemical pActivity 5.89
- GABRD (gamma-aminobutyric acid type A receptor subunit delta): biochemical pActivity 5.89
- GABRE (gamma-aminobutyric acid type A receptor subunit epsilon): biochemical pActivity 5.89
- GABRG1 (gamma-aminobutyric acid type A receptor subunit gamma1): biochemical pActivity 5.89
- GABRG2 (gamma-aminobutyric acid type A receptor subunit gamma2): biochemical pActivity 5.89
- GABRG3 (gamma-aminobutyric acid type A receptor subunit gamma3): biochemical pActivity 5.89
- GABRP (gamma-aminobutyric acid type A receptor subunit pi): biochemical pActivity 5.89
- GABRQ (gamma-aminobutyric acid type A receptor subunit theta): biochemical pActivity 5.89
